positive regulation of miRNA-mediated gene silencing
Xenopus laevis, Gene Ontology annotations

A process that activates or increases the frequency, rate or extent of gene silencing by a microRNA (miRNA).

Identifier: GO:2000637
Synonyms: positive regulation of gene silencing by miRNA; positive regulation of microRNA-mediated gene silencing
Parent terms: is a regulation of miRNA-mediated gene silencing; is a positive regulation of post-transcriptional gene silencing by RNA
Regulates: positively regulates miRNA-mediated post-transcriptional gene silencing
Aspect: biological process
Evidence codes: ISS sequence or structural similarity

Genes annotated directly: acts upstream of or within, ISS (4):
- fmr1.L (fragile X messenger ribonucleoprotein 1 L homeolog)
- fmr1.S (fragile X messenger ribonucleoprotein 1 S homeolog)
- fxr1.L (FMR1 autosomal homolog 1 L homeolog)
- fxr1.S (FMR1 autosomal homolog 1 S homeolog)
